neuronal ceroid lipofuscinosis
Mus musculus, Alliance of Genome Resources disease annotations

A group of severe neurodegenerative diseases characterized by intracellular accumulation of autofluorescent wax-like lipid materials (CEROID; LIPOFUSCIN) in neurons. There are several subtypes based on mutations of the various genes, time of disease onset, and severity of the neurological defects such as progressive DEMENTIA; SEIZURES; and visual failure.

Identifier: DOID:14503
Synonyms: Batten Mayou Disease; Ceroid Storage Disease; hereditary ceroid lipofuscinosis; Kuf's disease; Kuf's disease autosomal recessive; Kuf's Diseases
Parent terms: is a Nervous System Heredodegenerative Disorders; is a lipid storage disease
Child terms with annotated genes: neuronal ceroid lipofuscinosis 15 (1); neuronal ceroid lipofuscinosis 4 (3); neuronal ceroid lipofuscinosis 1 (2); neuronal ceroid lipofuscinosis 7 (3); neuronal ceroid lipofuscinosis 8 (1); neuronal ceroid lipofuscinosis 8 northern epilepsy variant (1); neuronal ceroid lipofuscinosis 10 (1); neuronal ceroid lipofuscinosis 2 (1); neuronal ceroid lipofuscinosis 13 (1); neuronal ceroid lipofuscinosis 5 (1); neuronal ceroid lipofuscinosis 6A (1); neuronal ceroid lipofuscinosis 6B (1); neuronal ceroid lipofuscinosis 3 (5); neuronal ceroid lipofuscinosis 11 (1)
Evidence codes: IEA electronic annotation; TAS traceable author statement

Associated genes (16):
- Atp13a2 (ATPase type 13A2): implicated via orthology, IEA based on YPK9 (Sce)
- Atp13a3 (ATPase type 13A3): implicated via orthology, IEA based on YPK9 (Sce)
- Atp13a4 (ATPase type 13A4): implicated via orthology, IEA based on YPK9 (Sce)
- Atp13a5 (ATPase type 13A5): implicated via orthology, IEA based on YPK9 (Sce)
- Cln3 (CLN3 lysosomal/endosomal transmembrane protein, battenin): implicated via orthology, IEA based on cln-3.1 (Cel), cln-3.2 (Cel), cln-3.3 (Cel)
- Cln6 (ceroid-lipofuscinosis, neuronal 6): implicated via orthology, IEA based on CLN6 (Hsa)
- Ctsd (cathepsin D): implicated via orthology, IEA based on cathD (Dme)
- Dnajc5 (DnaJ heat shock protein family (Hsp40) member C5): implicated via orthology, IEA based on dnj-14 (Cel)
- Dnajc5b (DnaJ heat shock protein family (Hsp40) member C5 beta): implicated via orthology, IEA based on dnj-14 (Cel)
- Dnajc5g (DnaJ heat shock protein family (Hsp40) member C5 gamma): implicated via orthology, IEA based on dnj-14 (Cel)
- Ppt1 (palmitoyl-protein thioesterase 1): implicated via orthology, IEA based on ppt-1 (Cel)
- Ppt2 (palmitoyl-protein thioesterase 2): implicated, TAS (Ppt2<tm1Hof>) PMID:11717424
- Sod2 (superoxide dismutase 2, mitochondrial): implicated via orthology, IEA based on SOD2 (Hsa)
- Spns1 (SPNS lysolipid transporter 1, lysophospholipid): implicated via orthology, IEA based on spin (Dme)
- Spns2 (SPNS lysolipid transporter 2, sphingosine-1-phosphate): implicated via orthology, IEA based on spin (Dme)
- Spns3 (SPNS lysolipid transporter 3, sphingosine-1-phosphate (putative)): implicated via orthology, IEA based on spin (Dme)

Further genes annotated to more specific terms (11):
- Cln8 (CLN8 transmembrane ER and ERGIC protein)
- Grn (granulin)
- Ctsf (cathepsin F)
- Cln5 (ceroid-lipofuscinosis, neuronal 5)
- Sbds (SBDS ribosome maturation factor)
- Acvrl1 (activin A receptor, type II-like 1)
- Acvr1 (activin A receptor, type 1)
- Clcn6 (chloride channel, voltage-sensitive 6)
- Clcn3 (chloride channel, voltage-sensitive 3)
- Mfsd8 (major facilitator superfamily domain containing 8)
- Tpp1 (tripeptidyl peptidase I)
